Organism: Rattus norvegicus
Source: Alliance of Genome Resources disease annotations
Evidence codes: IEA electronic annotation

Associated genes (1):
- Gcgr (glucagon receptor): implicated via orthology, IEA based on GCGR (Hsa), Gcgr (Mmu)

Disease: Mahvash disease
An endocrine pancreas disease characterized by pancreatic alpha cell hyperplasia, pancreatic neuroendocrine tumors and increased serum glucagon levels that has material basis in homozygous or compound heterozygous inactivating mutation of the GCGR gene on chromosome 17q25.3.
Identifier: DOID:0112306
Synonyms: alpha-cell hyperplasia with glucagonemia; GCGR-RELATED CONDITION; GCGR-related hyperglucagonemia; MVAH; nesidioblastosis, alpha cell hyperplasia, microglucagonoma, and nonfunctioning islet cell tumor
Parent terms: is a autosomal recessive disease; is a endocrine pancreas disease
